GO term: interstrand cross-link repair
Species: Homo sapiens
Database: Gene Ontology annotations
Description: Removal of a DNA interstrand crosslink (a covalent attachment of DNA bases on opposite strands of the DNA) and restoration of the DNA. DNA interstrand crosslinks occur when both strands of duplex DNA are covalently tethered together (e.g. by an exogenous or endogenous agent), thus preventing the strand unwinding necessary for essential DNA functions such as transcription and replication.
Identifier: GO:0036297
Synonyms: ICL repair
Parent terms: is a DNA repair
Child terms with annotated genes: recombinational interstrand cross-link repair (2); nucleotide-excision repair involved in interstrand cross-link repair (2)
Aspect: biological process
Evidence codes: IBA biological aspect of ancestor; IDA direct assay; IEA electronic annotation; IMP mutant phenotype; ISS sequence or structural similarity; NAS non-traceable author statement; TAS traceable author statement

Genes annotated directly (37):
- RAD51 (RAD51 recombinase): involved in, IMP PMID:26253028
- CENPS (centromere protein S): involved in, IDA PMID:20347429
- ERCC6L2 (ERCC excision repair 6 like 2): involved in, IMP PMID:24507776; IBA
- NUCKS1 (nuclear casein kinase and cyclin dependent kinase substrate 1): involved in, IMP PMID:26323318; IBA
- ATR (ATR checkpoint kinase): involved in, TAS
- RAD51AP1 (RAD51 associated protein 1): involved in, IMP PMID:26323318; IBA
- FAAP20 (FA core complex associated protein 20): involved in, NAS PMID:19965384; IMP PMID:22266823; IMP PMID:22396592; IMP PMID:22705371
- SPRTN (SprT-like N-terminal domain): involved in, IDA PMID:36608669
- HMCES (5-hydroxymethylcytosine binding, ES cell specific): involved in, IDA PMID:33321094; IDA PMID:36608669; IDA PMID:37519246; IDA PMID:37950866; 1 more
- HROB (homologous recombination factor with OB-fold): involved in, IMP PMID:31467087
- DCLRE1C (DNA cross-link repair 1C): involved in, IBA
- EXO5 (exonuclease 5): involved in, IMP PMID:23095756; IBA
- FANCI (FA complementation group I): involved in, NAS PMID:19965384
- DCLRE1A (DNA cross-link repair 1A): involved in, IBA
- FANCF (FA complementation group F): involved in, NAS PMID:19965384; IEA
- DCLRE1B (DNA cross-link repair 1B): involved in, IMP PMID:20479256; IBA
- RFWD3 (ring finger and WD repeat domain 3): involved in, IMP PMID:28575657; IMP PMID:28575658; IDA PMID:33321094; IEA
- FANCL (FA complementation group L): involved in, NAS PMID:19965384; IEA
- VCP (valosin containing protein): involved in, ISS
- NEIL3 (nei like DNA glycosylase 3): involved in, ISS
- CENPX (centromere protein X): involved in, IDA PMID:20347429
- FAN1 (FANCD2 and FANCI associated nuclease 1): involved in, IDA PMID:25430771; IEA; IBA
- FANCB (FA complementation group B): involved in, NAS PMID:19965384; IEA
- RNF168 (ring finger protein 168): involved in, TAS PMID:22705371
- RNF8 (ring finger protein 8): involved in, TAS PMID:22705371
- POLN (DNA polymerase nu): involved in, IMP PMID:19908865; IMP PMID:19995904; TAS
- FANCM (FA complementation group M): involved in, IDA PMID:20347429; IBA
- FIGNL1 (fidgetin like 1): involved in, IDA PMID:37256941; IDA PMID:37515771; IDA PMID:37556550; NAS PMID:38286805
- FANCA (FA complementation group A): involved in, NAS PMID:19965384; IEA
- FANCG (FA complementation group G): involved in, NAS PMID:19965384; IEA
- FANCE (FA complementation group E): involved in, NAS PMID:19965384; IEA
- FAAP100 (FA core complex associated protein 100): involved in, NAS PMID:19965384; IEA
- FANCD2 (FA complementation group D2): involved in, NAS PMID:19965384; IBA
- FANCC (FA complementation group C): involved in, NAS PMID:19965384; IEA
- FIRRM (FIGNL1 interacting regulator of recombination and mitosis): involved in, IMP PMID:37256941; IDA PMID:37515771; IDA PMID:37556550; NAS PMID:38286805
- FAAP24 (FA core complex associated protein 24): involved in, IDA PMID:20347429; IEA
- XRCC3 (X-ray repair cross complementing 3): involved in, IMP PMID:26323318

Complexes and other annotated entities (4):
- FLIP-FIGNL1 DNA interstrand crosslink repair complex: involved in, NAS PMID:38286805
- Fanconi anemia ID complex: involved in, NAS PMID:19965384
- Fanconi anemia FANCM-FAAP24-MHF anchoring complex: involved in, IDA PMID:20347429
- Fanconi anemia ubiquitin ligase complex: involved in, NAS PMID:19965384

Further genes annotated to more specific terms (4):
ERCC4, MCM8, MCM9, XPA
